# negative regulation of exocytosis

Organism: Xenopus tropicalis
Source: Gene Ontology annotations
Aspect: biological process
Evidence codes: IBA biological aspect of ancestor

Any process that stops, prevents, or reduces the frequency, rate or extent of exocytosis.

Genes annotated directly (1):
- il1rapl1 (interleukin 1 receptor accessory protein like 1): involved in, IBA

Further genes annotated to more specific terms (4):
cbarp, rap1b, fmr1, rap1a

Identifier: GO:0045920
Synonyms: down regulation of exocytosis; down-regulation of exocytosis; downregulation of exocytosis
Parent terms: is a regulation of exocytosis; is a negative regulation of secretion by cell
Regulates: negatively regulates exocytosis
Child terms with annotated genes: negative regulation of regulated secretory pathway (4)
